Organism: Danio rerio
Source: Gene Ontology annotations
Aspect: biological process
Evidence codes: IEA electronic annotation

Genes annotated directly (1):
- elac1 (elaC ribonuclease Z 1): involved in, IEA

Further genes annotated to more specific terms (2):
- elac2 (elaC ribonuclease Z 2)
- trnt1 (tRNA nucleotidyl transferase, CCA-adding, 1)

GO term: tRNA 3'-end processing
The process in which the 3' end of a pre-tRNA molecule is converted to that of a mature tRNA.
Identifier: GO:0042780
Synonyms: tRNA 3' processing
Parent terms: is a tRNA processing; is a RNA 3'-end processing
Child terms with annotated genes: tRNA 3'-terminal CCA addition (1); mitochondrial tRNA 3'-end processing (2)
